Organism: Macaca mulatta
Source: Gene Ontology annotations
Aspect: biological process
Evidence codes: IEA electronic annotation

Genes annotated directly (2):
- IFNB1 (interferon beta 1): involved in, IEA
- IFNL1 (interferon lambda 1): involved in, IEA

Further genes annotated to more specific terms (27):
ANXA1, ASCL2, BMP4, CBFB, CD69, CTLA4, FOXJ1, FOXP3, GLI3, IHH, IL2, IRF1, LAG3, LOXL3, MDK, RC3H1, RC3H2, RUNX3, SMAD7, SOCS1, SOCS5, STAT5A, TBX21, TMEM131L, ZBTB7B,
ZC3H12A, ZC3H8

GO term: negative regulation of T cell differentiation
Any process that stops, prevents, or reduces the frequency, rate or extent of T cell differentiation.
Identifier: GO:0045581
Synonyms: down regulation of T cell differentiation; down-regulation of T cell differentiation; downregulation of T cell differentiation; negative regulation of T lymphocyte differentiation; negative regulation of T-cell differentiation; negative regulation of T-lymphocyte differentiation
Parent terms: is a regulation of T cell differentiation; is a negative regulation of lymphocyte differentiation; is a negative regulation of T cell activation
Regulates: negatively regulates T cell differentiation
Child terms with annotated genes: negative regulation of T cell differentiation in thymus (5); negative regulation of memory T cell differentiation (1); negative regulation of regulatory T cell differentiation (4); negative regulation of alpha-beta T cell differentiation (19)
